Compound: PD084955
Species: Homo sapiens
Database: Probes & Drugs

Targets (4):
- CYP2D6 (cytochrome P450 family 2 subfamily D member 6 (gene/pseudogene)): biochemical pActivity 6.44
- ERVW-4 (endogenous retrovirus group W member 4): biochemical pActivity 9.76
- CYP2C9 (cytochrome P450 family 2 subfamily C member 9): biochemical pActivity 6.39
- CYP3A4 (cytochrome P450 family 3 subfamily A member 4): biochemical pActivity 8.0
